Set: PMC5770555-mbo001183671st1.docx-1-UV RESPONSE DN 1
Species: Homo sapiens
Database: Enrichr library Rummagene signatures
Study: PMC5770555
Set type: gene sets mined from supplementary tables of open-access papers
Resource: https://rummagene.com/

Labelled down (43):
COL1A1, AFAP1L2, RGS4, SDC2, PDGFRB, KALRN, MAGI2, SYNJ2, SNAI2, RTN4RL1, BMPR1A, KCNMA1, SLC67A1, ITGB3, GCNT1, GAS1, IRS1, LYN, COL1A2, PIK3CD, NFIB, MGMT, PMP22, LPAR1, COL5A2,
GRK5, THY1, HAS2, FZD2, EFEMP1, MGLL, ERBB2, ARHGEF9, COL3A1, F3, PLCB4, SULF2, COL11A1, PRKAR2B, VLDLR, CELF2, IGFBP5, FBLN5
